Sec61 translocon complex binding
Mus musculus, Gene Ontology annotations

Binding to a Sec61 translocon complex.

Identifier: GO:0106138
Parent terms: is a protein-containing complex binding
Aspect: molecular function
Evidence codes: IEA electronic annotation; ISO sequence orthology

Genes annotated directly (1):
- Cftr (CF transmembrane conductance regulator): enables, IEA; ISO
